Organism: Homo sapiens
Source: Enrichr library DisGeNET
Set type: genes associated with a disease
Resource: https://www.disgenet.org

Genes (9):
FGF10, FGFR3, PITX1, GPC3, FGFR2, GPC4, WDPCP, SOST, LRP4

Gene list: Simple syndactyly of fingers - first web
